Organism: Mus musculus
Source: singleCellBase
Tissue: Inner cell

Markers, PMID 32579737 (1):
Cd34

Markers, PMID 32579737 (2):
Cd34, Itga6

Cell type: Endothelial cells, Inner cell
Subtypes: Vascular endothelial cells
Papers: Cell Type-Specific Expression Analysis of the Inner Ear A Technical Report
